Disease: neuronal ceroid lipofuscinosis 10
Species: Xenopus tropicalis
Database: Alliance of Genome Resources disease annotations
Description: A neuronal ceroid lipofuscinosis that has material basis in homozygous or compound heterozygous mutation in the CTSD gene on chromosome 11p15.
Identifier: DOID:0110725
Synonyms: cathepsin D deficiency; Ceroid Lipofuscinosis, Neuronal, Cathepsin D-Deficient; CLN10; congenital neuronal ceroid lipofuscinosis; CTSD-RELATED DISORDER; neuronal ceroid lipofuscinosis due to cathepsin D deficiency
Parent terms: is a autosomal recessive disease; is a neuronal ceroid lipofuscinosis
Evidence codes: IEA electronic annotation

Associated genes (5):
- LOC116410386 (cathepsin D-like): implicated via orthology, IEA based on CTSD (Hsa), Ctsd (Mmu)
- LOC613063 (cathepsin D-like): implicated via orthology, IEA based on CTSD (Hsa), Ctsd (Mmu)
- ctsd (cathepsin D): implicated via orthology, IEA based on CTSD (Hsa), Ctsd (Mmu)
- LOC101733630 (cathepsin D): implicated via orthology, IEA based on CTSD (Hsa), Ctsd (Mmu)
- LOC101735147 (cathepsin D): implicated via orthology, IEA based on CTSD (Hsa), Ctsd (Mmu)
